Organism: Homo sapiens
Source: Blood transcription modules (Li and others, 2014)

Genes (347):
SIGLEC9, PCBP3, CEBPE, PTGS2, CEACAM1, GXYLT2, SULF2, TUBG1, TMEM176B, MARCHF3, FAM43A, CHAF1B, OLR1, LRP12, CSRP2, HNRNPLL, S100A8, PFKFB4, LRG1, RFC2, LCN2, CTSG, CCNE1, TMEM176A, NCF4,
TSPAN2, GPBAR1, LAT2, MCTP1, PTX3, KIF16B, JAG1, LOC728606, CD7, RHOU, CD1B, NLRC4, CIITA, LAT, LOC100130458, RGL1, ENTPD1, FCAR, RBBP8, FPR2, S100P, RUNX2, KNSTRN, SAMHD1, MS4A4A,
PDGFC, CYRIA, FOXO1, RGL4, MEGF9, CTSS, ABCA13, ARAP3, ADCY9, LOC90925, LILRA5, TCL1A, CD177, ADGRG3, TRAT1, PID1, PRRG4, PROK2, CYFIP1, SLC22A4, CHI3L1, SMCO4, CHAF1A, CCN2, ADGRE1,
SLC27A2, ROPN1L, PPIL4, CYP4F2, PKMYT1, ALKAL2, CD300C, MCM7, SIGLEC5, SMC4, BARD1, PRKAR2B, ST3GAL6, CLC, MEF2C, KCNE3, SLA2, JUP, SMPDL3A, RNF150, OGN, HMGB2, OTULINL, QPCT, SGK1,
HP, CSF2RB, MYB, IL1R1, DEFA1, MTARC1, DEPP1, TM6SF1, CAMK4, SAMD13, CLEC4D, CLEC14A, CCDC150, SLC26A8, LARGE1, UBASH3A, LGALS12, F13A1, FCGR2C, LY96, GPAT3, STK32B, PADI2, MGC5566, ELANE,
CDKN2C, CXCR2, LRRC4, LOC284757, RAD51C, C3AR1, AFDN, JAM3, MMP9, IMPA2, GH1, CRISPLD2, IL18RAP, SERPINB10, JAML, TFF3, F5, RETN, VPREB3, BLVRB, ASIC1, LYZ, CD19, RAB32, ORC6,
SVIL, PRTN3, FBP1, ACP3, PSD3, TLR5, DBF4, RNASE3, MARCHF1, B3GNT5, NDST3, SH2D1A, CORO2A, CXCL1, AQP9, CA4, PSRC1, ARG1, NCAPD3, SAC3D1, ZNF608, UNG, PRTFDC1, GAS2L3, GNAI1,
GSN, PTK2, RNASE6, OLFM4, MYCL, NRGN, MGAM, NUP37, HK3, LYN, CENPL, PRAM1, BLM, VPREB1, CCR9, CDA, TSHR, NLRP3, SLC8A1, INHBA, ZNF467, CLEC5A, TREM1, ANXA3, CLEC12A,
DIPK1B, VSIG10, LOC100289612, MS4A3, ARHGEF40, CYP4F3, ATP8B4, MYO7B, BST1, MACROD2, SLPI, BEX1, RNASE2, LILRA3, IL1R2, VNN1, GAS2L1, KCNK5, LIN7A, VANGL1, ALDH1A1, CD72, DEFA4, CR1, DOCK5,
PXYLP1, KCNJ15, VNN2, ORM1, HAL, ESCO2, LOC643332, GALNT6, PLA2G7, EBF1, AZU1, BANK1, BPI, CD2, HLA-DOA, RBP7, CACNA2D3, LPCAT2, LRRK2, P2RY13, DACH1, G0S2, STEAP4, SLC24A4, BASP1,
CKAP2, TLR7, SLCO4C1, OSCAR, CRISP3, CHIT1, KIAA0513, DKFZp451A211, GRAP2, PAX5, PEX5L, NME8, TNFAIP6, IGFBP7, DUSP6, VSTM1, LRP1, BTK, SCD, APOBR, ARHGEF10L, MMP8, FCGR3A, HCAR3, ICOSLG,
STX11, UPP1, DYSF, PRG2, TACSTD2, BRCA2, BCL6, BORA, NACC2, CDK14, LOC81691, ANPEP, SIRPB1, IQGAP3, LTF, RANBP1, ELOVL4, FOLR3, MANSC1, TENT5A, SLC40A1, FGD4, TLR1, DOK3, NFE2,
FCGR3B, RAD54B, CEACAM6, MBOAT2, CD22, CD9, BMX, MSH2, GGTA1, CD3E, CD3G, CSE1L, ACSL1, PLXDC2, CHI3L2, FKBP14, SLC19A2, DHCR24, RASGRP4, ACTN1, ITGAM, TCN1, HLA-DRA, FAM226B, NCAPD2,
ADAP2, MAL, ERI2, KLF5, LGALS3, DTYMK, NAV1, MCEMP1, MS4A7, MGST1, SLC22A15, EMILIN2, CAMP, ANXA5, BCL11B, GAB1, GPR84, CREB5, ENG, MCM3, CMTM2, PYGL

Module: immune activation - generic cluster (M37.0)
